Erythema nodosum idiopathic
Homo sapiens, Enrichr library Rare Diseases AutoRIF ARCHS4 Predictions

Set type: genes associated with a disease
Resource: https://amp.pharm.mssm.edu/geneshot/

Genes (200):
C1QA, VAV1, PLAUR, ARHGEF1, PPP1R9B, MMP19, KLF13, MGAT1, PIM3, AP5B1, TRIM25, FGR, GPR84, EHBP1L1, LILRB2, LITAF, PILRA, GPSM3, SIGLEC9, NCF1C, LRP10, TGFB1, DOK3, MSC, RHBDF2,
LAPTM5, C5AR1, GAK, TRAPPC14, TOM1, PLEKHO2, LILRB3, PFKFB3, CSF1R, CCR1, GRINA, BCL3, HLA-A, ADA2, ARAP1, MYO1F, PPM1M, RNF19B, STAT6, PLEKHO1, PSAP, ICAM1, OGFR, MAPKAPK2, FCGRT,
VASP, CYBA, NFKBIE, TCIRG1, GRAMD1A, SQOR, NFKB2, ARHGAP27, RAB35, HCLS1, CHMP4B, NCF1, FERMT3, ARRB2, TFEB, ADAM8, IFNGR2, USF2, RPS6KA1, TYMP, PRKCD, GMIP, FMNL1, DHX58, WAS,
PPP1R18, TNFRSF1B, C1QC, CD163, CTSH, NPL, ALOX5, UNC93B1, STK40, MYO9B, PLCB2, NFKB1, PARP10, RELB, CRTC2, HK3, RAB7B, SLC43A2, PIK3AP1, LAMP1, AMPD3, IFI30, TMEM127, TYROBP, CCR5,
NCF1B, CLCN7, CD4, ZNF710, HELZ2, GPR132, NOD2, SIGLEC1, CD68, CORO7, KCNQ1, CEBPB, SIRPA, LGALS9, OSCAR, CTSS, GRK2, LYN, IER3, ARHGEF11, SPI1, TNFRSF14, HLA-E, CD14, SUN2,
RHOG, HLA-B, LILRB1, AOAH, CD40, ITGAX, ELF4, CTSZ, ARHGEF2, APOBR, GAA, SH3BP1, LILRB4, ARHGAP45, GNAI2, SOCS3, CYTH1, TNIP1, TICAM1, SLC2A6, RAPGEF1, TPP1, IRF5, SECTM1, NINJ1,
ARHGAP30, PTPN6, PLEKHM2, METRNL, SMAP2, IL4R, ZC3H12A, THEMIS2, SPHK1, CSK, TYK2, ELL, MAN2B1, LSP1, NUCB1, CYTH4, CH507-9B2.1, FBRS, STX11, NCKAP1L, LILRB5, ADORA2A, HCK, CTDSP1, ARHGAP4,
LILRA6, CTSB, LRRC25, ABCD1, MYO1G, EMILIN2, STXBP2, TLR2, EHD1, PIK3R5, TRAF1, SIPA1, SLC15A3, NADK, TNFAIP2, SBNO2, STAB1, GRN, NCF2, RIN3, EFHD2, ADGRE2, TAP1, WDR81, IL10RA
